Amino acid metabolism
Homo sapiens, Enrichr library BioPlanet 2019

Set type: genes taking part in a curated pathway
Resource: https://tripod.nih.gov/bioplanet/

Genes (195):
AADAT, AANAT, AASS, ACAD8, ACADSB, ACAT1, ACMSD, ADI1, AFMID, AGMAT, AGXT, AGXT2, AHCY, ALDH18A1, ALDH4A1, ALDH6A1, ALDH7A1, ALDH9A1, AMD1, AMDHD1, APIP, ARG1, ARG2, ASL, ASMT,
ASNS, ASS1, AUH, AZIN1, AZIN2, BBOX1, BCAT1, BCAT2, BCKDHA, BCKDHB, BHMT, CBS, CDO1, CGA, CGB3, CKB, CKM, CKMT1A, CKMT2, CNDP2, CPS1, CSAD, CTH, DAO, DBH,
DBT, DDC, DIO1, DIO2, DIO3, DLD, DLST, ENOPH1, ETHE1, FAH, FSHB, FTCD, GAMT, GATM, GCDH, GCLC, GCLM, GLS, GLS2, GLUD1, GLUL, GOT1, GOT2, GPT, GPT2,
GRHPR, GSTZ1, HAAO, HAL, HAO1, HDC, HGD, HIBADH, HIBCH, HPD, HSD17B10, IDO1, IDO2, INHA, INHBA, INHBB, INHBC, INHBE, IVD, IYD, KMO, KYAT1, KYAT3, KYNU, LHB,
MAT1A, MAT2A, MAT2B, MCCC1, MCCC2, MRI1, MTAP, MTR, NAGS, NQO1, OAT, OAZ1, OAZ2, OAZ3, ODC1, OGDH, OTC, PAH, PAOX, PCBD1, PCSK1, PHGDH, PNMT, POMC, PRODH,
PSAT1, PSMA1, PSMA2, PSMA3, PSMA4, PSMA5, PSMA6, PSMA7, PSMA8, PSMB1, PSMB10, PSMB11, PSMB2, PSMB3, PSMB4, PSMB5, PSMB6, PSMB7, PSMB8, PSMB9, PSMC1, PSMC2, PSMC3, PSMC4, PSMC5,
PSMC6, PSMD1, PSMD10, PSMD11, PSMD12, PSMD13, PSMD14, PSMD2, PSMD3, PSMD4, PSMD5, PSMD6, PSMD7, PSMD8, PSMD9, PSME1, PSME2, PSME3, PSME4, PSMF1, PSPH, PYCR1, QDPR, SHMT1, SLC25A10,
SLC25A15, SLC25A2, SLC25A21, SLC5A5, SLC6A8, SMOX, SMS, SQOR, SRM, SUOX, TAT, TDO2, TH, TMLHE, TPH1, TPH2, TPO, TSHB, TST, UROC1
